Phenotype: abnormal oxygen consumption
Species: Rattus norvegicus
Database: Rat Genome Database, Mammalian Phenotype annotations
Description: deviation from the normal rate at which oxygen enters the blood from alveolar gas; this is equal in the steady state to the consumption of oxygen by tissue metabolism throughout the body
Identifier: MP:0005288
Parent terms: is a abnormal gas homeostasis
Child terms with annotated genes: increased oxygen consumption (3)

Genes whose perturbation gives this phenotype (1):
- Lepr (leptin receptor): PMID:33568522

Further genes annotated to more specific terms (3):
- Bscl2 (BSCL2 lipid droplet biogenesis associated, seipin)
- Pink1 (PTEN induced kinase 1)
- Tbc1d1 (TBC1 domain family member 1)
